# ZNF746 (zinc finger protein 746)

Organism: Homo sapiens
Source: ChEA3, Enrichr query co-occurrence library
Content: the 300 genes that most often appear with the factor in gene lists submitted for enrichment analysis

Co-occurring genes (297):
EGR1, NCOA3, BHLHE40, DUSP12, PXDN, ITM2C, DDR2, TRAF3, DDIT4, JUN, CEBPB, HOOK2, PKN1, FOS, GNPDA1, CTDSP2, PRNP, PDPK1, CDKN1A, POLR1B, HHAT, IRF1, HMOX1, FEM1C, PLPPR3,
KLF6, BCL3, PPP1R15A, ULK1, MELTF, LRIG1, COLEC11, AURKB, SRCAP, AGO2, ZNF777, RHOB, IRS2, MYC, GDF15, TNFRSF1A, BASP1, MRTFA, ATF3, MXD1, THBS1, JUNB, GADD45A, DNPEP, SQSTM1,
NAMPT, NOTCH1, BCL6, RGS2, BAG3, PFKFB3, INSIG1, ADM, FANCA, PHLDA1, TUBA1A, SLC20A1, CSRNP1, TRIB3, OSER1, MLF2, ZFP36, MKNK2, NFKBIA, ITPRIP, TRIM8, HOOK1, HSPB1, MAFG, NFIL3,
STAT1, HSPA8, STAT3, KLHL21, TXNRD1, MIDN, ZYX, SLC7A5, KHSRP, IER3, SERPINB8, IER5, TRIB1, EFNA2, RARA, PIM3, ACTB, SLC43A2, DUSP6, TXNIP, KLF2, CEBPD, CXXC5, VIM, MAFB,
PCDHB16, FTH1, MEF2D, NIBAN1, SLC38A1, ACTN1, NCOR2, CCND2, BRD2, IFIT2, ZFP36L1, PGD, TSKU, TSC22D3, FOXO3, SGK1, PGAP3, IMPA2, IRF2BPL, SLC7A11, IMPDH1, ABCB1, GCLC, CELSR1, SLC38A2,
SMIM29, TNFRSF12A, FAM53C, PPRC1, PLK3, IFIT3, TP53INP1, CCN2, ARID3A, SERTAD1, LONP1, ANXA1, PIGU, GABARAPL1, MRPS12, ID2, HNRNPU, ASNS, CITED2, DHX34, TNFAIP3, CSTB, TGFBI, ARRDC3, DHX15,
TUBB2A, CHST15, ZSWIM6, ZFAND5, BTG2, ID1, STK40, EZH2, TLE3, AHR, ITGA5, MCL1, DNAJA1, SORL1, NINJ1, PTP4A3, SOCS3, DEDD2, DPYSL2, SLC25A37, ETS2, NFE2L2, SERPINE1, GLUL, SRXN1,
FASN, E2F3, SOD2, DUSP5, PHC2, ID3, IRF2BP2, GCLM, DLEC1, MYH9, NDRG1, SLC3A2, ISG20, RXRA, SULF2, FOSL2, SLC6A6, H2AX, CPEB4, HSP90AA1, SREBF1, LITAF, IGF2R, CYP1B1, GNAI2,
KLF4, DDOST, TTYH3, BRPF1, HMGB2, H1-2, ZNF282, CD44, FSCN1, GRB10, LPIN1, EPRS1, XPO6, SEC14L1, PGF, SLC22A5, CHD6, UBC, IRF9, BRIP1, IL6R, CUL1, MAP7D1, B4GALT5, DNAJB1,
GRN, MACROH2A1, TGIF1, CDC42EP3, FHIP2A, EHD1, MTCH1, VSIG2, CHEK2, FCGRT, BTG1, GTPBP4, NFKBIZ, TIMP2, RNF19B, MT2A, ICAM1, XBP1P1, OSGIN1, ZNFX1, SFI1, KLF13, PFKFB4, MID1IP1, ITPK1,
PPP1R18, REPIN1, SLC2A1, KDM5B, ABCA1, PLIN2, IER2, TGFBR2, ZNF217, TFE3, EFHD2, SESN2, NOP2, DDIT3, POLR2A, TOB1, ENC1, KLF10, ATP6V1B2, JARID2, KDM6B, CBX4, ARHGEF2, MEPCE, GATAD2A,
SIPA1L2, ACTG1, LGALS1, MSRB1, S100A6, CHD7, LPAR2, SSH2, HIF1A, MAP3K1, PLK2, FKBP5, LCOR, BCL2L11, GPAT3, STAT2, VMP1, ASAP1, HSPA1A, ZNF362, ZC3H12A, ELL
